Organism: Mus musculus
Source: miEAA, GO Annotations indirect mature

microRNAs (112):
- mmu-miR-1198-5p
- mmu-miR-489-3p
- mmu-miR-3963
- mmu-miR-1187
- mmu-miR-665-3p
- mmu-miR-30b-5p
- mmu-miR-208b-3p
- mmu-miR-340-5p
- mmu-miR-466b-3p
- mmu-miR-495-3p
- mmu-miR-687
- mmu-miR-3109-3p
- mmu-miR-106b-5p
- mmu-miR-294-5p
- mmu-miR-297c-5p
- mmu-miR-466i-5p
- mmu-miR-3065-5p
- mmu-miR-669a-3p
- mmu-miR-344e-3p
- mmu-miR-24-3p
- mmu-miR-499-5p
- mmu-miR-466a-5p
- mmu-miR-485-5p
- mmu-miR-34b-5p
- mmu-miR-540-5p
- mmu-miR-466p-3p
- mmu-miR-295-5p
- mmu-miR-1955-3p
- mmu-miR-301b-3p
- mmu-miR-511-3p
- mmu-miR-126a-5p
- mmu-miR-18b-5p
- mmu-miR-466e-5p
- mmu-miR-21a-5p
- mmu-miR-223-3p
- mmu-miR-19b-3p
- mmu-miR-344g-3p
- mmu-miR-291a-3p
- mmu-miR-124-5p
- mmu-miR-466k
- mmu-miR-3095-5p
- mmu-miR-3070-2-3p
- mmu-miR-101a-3p
- mmu-miR-804
- mmu-miR-669o-3p
- mmu-miR-3470a
- mmu-miR-375-3p
- mmu-miR-208a-5p
- mmu-miR-129-5p
- mmu-miR-3082-5p
- mmu-miR-669f-3p
- mmu-miR-376c-3p
- mmu-miR-335-3p
- mmu-miR-465a-5p
- mmu-miR-669a-3-3p
- mmu-miR-465c-5p
- mmu-miR-590-5p
- mmu-miR-208a-3p
- mmu-miR-30e-5p
- mmu-miR-199b-3p
- mmu-miR-5101
- mmu-miR-16-5p
- mmu-miR-3059-5p
- mmu-miR-758-3p
- mmu-miR-124-3p
- mmu-miR-136-5p
- mmu-miR-425-5p
- mmu-miR-879-5p
- mmu-miR-297b-5p
- mmu-miR-26a-5p
- mmu-miR-155-5p
- mmu-miR-20a-5p
- mmu-miR-466p-5p
- mmu-miR-1192
- mmu-miR-219a-5p
- mmu-miR-1962
- mmu-miR-297a-5p
- mmu-miR-686
- mmu-miR-465b-5p
- mmu-miR-149-5p
- mmu-miR-1264-3p
- mmu-miR-181a-5p
- mmu-miR-146a-5p
- mmu-miR-362-5p
- mmu-miR-17-5p
- mmu-let-7b-5p
- mmu-miR-1912-3p
- mmu-miR-9-5p
- mmu-miR-155-3p
- mmu-miR-210-3p
- mmu-miR-760-3p
- mmu-miR-466c-3p
- mmu-miR-153-3p
- mmu-miR-344d-3p
- mmu-miR-466d-5p
- mmu-miR-15a-5p
- mmu-miR-18a-5p
- mmu-miR-3070-3p
- mmu-miR-466l-5p
- mmu-miR-190a-5p
- mmu-miR-501-5p
- mmu-miR-381-3p
- mmu-miR-3086-5p
- mmu-miR-34c-5p
- mmu-miR-7b-5p
- mmu-miR-878-3p
- mmu-miR-7a-5p
- mmu-miR-410-3p
- mmu-miR-539-3p
- mmu-miR-34a-5p
- mmu-miR-1195
- mmu-miR-3089-5p

microRNA set: camera-type eye development (GO:0043010)
